Organism: Homo sapiens
Source: Harmonizome dataset GO Biological Process Annotations 2025
Set type: biological process
Association: gene-biological process associations from curated gene annotations
Measurement: association by literature curation

Genes (21):
HBD, HBG2, HBZ, PRDX1, HBA1, GPX1, GLYAT, HBG1, PXDN, PRDX5, APOA4, HBE1, GPX3, LRP5, PXDNL, MPO, PRDX2, HBQ1, PRDX3, HBB, PRDX4

Set: hydrogen peroxide catabolic process
The chemical reactions and pathways resulting in the breakdown of hydrogen peroxide (H2O2). (Gene Ontology, GO_0042744)
Link: http://amigo.geneontology.org/amigo/term/GO:0042744
